guanosine metabolic process (GO:0008617)
Homo sapiens, miEAA, GO Annotations indirect mature

microRNAs (2):
- hsa-miR-297
- hsa-miR-34a-5p
